# negative regulation of vitamin D receptor signaling pathway

Organism: Macaca mulatta
Source: Gene Ontology annotations
Aspect: biological process
Evidence codes: IBA biological aspect of ancestor; IEA electronic annotation

Any process that stops, prevents, or reduces the frequency, rate or extent of the vitamin D receptor signaling pathway activity.

Genes annotated directly (2):
- KANK2 (KN motif and ankyrin repeat domains 2): involved in, IBA; IEA
- SNAI2 (snail family transcriptional repressor 2): involved in, IEA

Identifier: GO:0070563
Synonyms: down regulation of vitamin D receptor signaling pathway; down-regulation of vitamin D receptor signaling pathway; downregulation of vitamin D receptor signaling pathway; negative regulation of VDR signaling pathway; negative regulation of VDR signalling pathway; negative regulation vitamin D receptor signalling pathway
Parent terms: is a regulation of vitamin D receptor signaling pathway; is a negative regulation of intracellular signal transduction
Regulates: negatively regulates vitamin D receptor signaling pathway
